Organism: Homo sapiens
Source: Harmonizome dataset CCLE Cell Line Gene CNV Profiles
Set type: cell line
Association: gene-cell line associations by copy number variation of gene across cell lines
Measurement: copy number variation by microarray

High copy number (793):
INO80, MYCBP, RRAGC, NDUFS5, GJA9-MYCBP, GJA9, RHBDL2, AKIRIN1, SPATA18, SGCB, LRRC66, DCUN1D4, DIO2, DIO2-AS1, CEP128, IGFBP7, HEYL, HPCAL4, NT5C1A, RIT2, TPGS2, KC6, CELF4, MACF1, NOL4,
SYT4, LINC00305, SERPINB8, SERPINB2, HMSD, LOC400654, SERPINB10, LOC284294, MIR548AV, PIK3C3, IGFBP7-AS1, USP15, PPIE, MIR4318, ZNF285, LINC01618, RASL11B, ZNF397, ZSCAN30, ZNF271P, ZNF24, ZNF396, INO80C, KIAA1328, C18ORF21,
SNORA26, MIR4449, DANCR, ERVMER34-1, SLC39A6, ELP2, DTNA, MIR5583-1, MIR5583-2, MIR3975, GALNT1, OXCT2, BMP8B, MIR122, MIR3591, SOCS6, CD226, RTTN, LOC100505549, MIR187, TMX3, LINC01630, RLF, FHOD3, REST,
POLR2B, NOA1, ASXL3, LOC729950, MAPRE2, USP46, MOCOS, EXOC1, BOD1L2, ONECUT2, NARS1, FECH, ST8SIA3, LINC-ROR, SPINK2, MEX3C, DCC, IER3IP1, HDHD2, PIAS2, KATNAL2, ELOA3DP, ELOA3BP, ELOA3P, ELOA2,
ATP5F1A, ALPK2, ARK2N, HAUS1, LOXHD1, ARK2C, ZNF532, MIR4319, SETBP1, OACYLP, SERPINB7, LOC100505474, ZBTB7C, SNORD58C, MYO5B, SNORD58B, SNORD58A, RPL17, MIR1539, ACAA2, RPL17-C18orf32, C18orf32, SCARNA17, LIPG, DOK6,
MIR4743, OTC, LINC00907, SMAD2, CXXC1, MBD1, CFAP53, MIR4320, SKA1, MAPK4, MRO, ME2, ELAC1, GAREM1, RPGR, DSEL, CCDC102B, MIR302F, NEDD4L, FRMD7, SRD5A3-AS1, TMEM165, CLOCK, FIP1L1, MIR5011,
MIR4744, SMAD7, DYM, CTIF, TXNL1, CEP135, LOC644145, LOC391322, GSTT1, PPAT, AASDH, PAICS, ARL9, SRP72, GSTTP2, MBD2, STARD6, C18orf54, POLI, SNORA37, PMAIP1, TRIT1, LMAN1, CPLX4, LOC643542,
CDH20, RAX, CCBE1, MIR924HG, GRP, SEC11C, RNF152, SERPINB5, SERPINB12, SERPINB13, MALT1, SERPINB4, VPS4B, ZCCHC2, KDSR, TNFRSF11A, PHLPP1, CCDC68, RAB27B, DYNAP, MIR4529, TCF4, WBP11P1, MEP1B, SERPINB11,
SCFD2, RNF125, RNF138, PDCL2, NMU, SHISA3, SS18, LNX1-AS1, SRD5A3, CDH19, TTR, DSG1, B4GALT6, TRAPPC8, KDR, SLC25A52, DSG2, PHOX2B, LOC100652770, PSMA8, RELCH, CDH7, AQP4-AS1, HRH4, WDR7,
MC4R, CRACD, SPMAP2L, MYCL, KANK1, DTHD1, ARAP2, AQP4, ST8SIA5, UGDH-AS1, UGDH, RPL9, SMIM14, LIAS, PDS5A, LOC401127, SLC14A1, PTPRN2, DSC1, DSC2, LINC00309, BEND4, DSG3, CDKN2A-AS1, MIR4801,
LIMCH1, DSC3, PCAT18, TAF4B, NWD2, SLC14A2, CHST9, KCTD1, IMPACT, MIR320C2, CABYR, SERTAD2, LOC339807, PTTG2, RPRD1A, PGCKA1, CDKN2B, DSG4, FAM114A1, KLHL5, MIR574, TMEM156, KLB, RFC1, WDR19,
ZNF521, PSTPIP2, CDKN2A, DMRTA1, EPG5, SIGLEC15, HOPX, LINC01239, TMEM33, SLC30A9, DCAF4L1, GRXCR1, PIGN, BCL2, RBBP8, LGALSL, MIR4434, AFTPH, UGP2, VPS54, RNU6-35P, ATP8A1, LNX1, LNX1-AS2, CDH2,
UCHL1, CABLES1, MTAP, SLC1A4, LOC400958, CEP68, ACTR2, KLHL14, CDKN2B-AS1, CCDC178, OSBPL1A, RELL1, TBC1D1, PGM2, LOC344967, TLR10, TLR6, TLR1, KLF3, KLF3-AS1, UBE2K, NIPSNAP1, UQCR10, CABP7, SDC4P,
SEC14L4, SEC14L3, SEC14L2, RNF215, MTFP1, RAB1A, KIT, THOC5, SPRED2, RPS4X, N4BP2, MIR4802, RHOH, RBM47, NSUN7, CHRNA9, MIR3199-1, MIR3199-2, PITPNB, TTC28-AS1, ZMAT5, ASCC2, KIAA1656, CCDC157, NF2,
RFPL1, RFPL1S, APBB2, LOC389906, DCAF8L1, ARSL, RIOK3, SLC35D4, CITED1, PHKA1, XBP1, MN1, ZNRF3-AS1, NPC1, ZNRF3, ANKRD29, SERPINB3, CASTOR1, TBC1D10A, TTC39C, C22orf31, RHBDD3, EMID1, UGT2B28, GSX2,
CHIC2, RPL21P44, FAM9B, ARSH, ARSD, OSM, LIF, HORMAD2, TEK, HDAC8, PLAA, KREMEN1, ELAVL2, RMC1, ALDH1B1, IGFBPL1, MIR31, IFNE, SF3A1, LRRC19, CCDC117, GAS2L1, HSCB, ANKRD18A, FAM201A,
MIR3653, SNORD125, AP1B1, RASL10A, EWSR1, REXO6P, PDGFRA, CHEK2, MIR876, ZFP69, EXO5, PRKX, MXRA5, LINC01546, FAM95C, ARSF, EQTN, C9orf72, IFNK, LOC100506422, IFNW1, IFNA4, IFNA14, IFNA21, IFNA7,
IFNA17, LINC00971, IFNA5, IFNA6, KLHL9, IFNA13, IFNA2, IFNA8, IFNA1, ATP8B1, MIR31HG, IFT74, LAMA3, TOMM5, IFNA22P, IFNB1, MIR873, AQP7, GYG2, EBLN3P, MIR4476, MTMR3, CTAGE1, IFNA16, SHB,
BEST3, EXOSC3, PGM5P2, ZBTB5, DCAF10, SLC25A51, FRMPD1, GATA6, NFX1, PELI1, MIAT, MIR548J, TUSC1, MOB3B, FOXD4L6, ZNG1F, FLRT2, HACD4, CAAP1, TMSB4X, AQP3, LOC440896, ZCCHC7, IFNA10, RAB3IP,
TSPAN7, TRMT10B, GRHPR, NFYC, MIR384, CHMP5, CRYBA4, SNORA79, NOL6, TFIP11, HPS4, SRRD, TPST2, MIR4475, MIR4540, ANKRD20A4P, POLR1E, BAG1, SPINK4, FBXO10, SEL1L, GTF2A1, FOCAD, ASPHD2, CRYBB1,
B4GALT1, SUGT1P1, RRAGA, SCARNA8, ANKRD18B, SAXO1, RPS6, ACER2, PLIN2, HAUS6, APTX, DNAJA1, LOC100128531, CRYBB2, SMU1, MID1, MIR4473, MIR491, MIR4474, MLLT3, TMCO2, ZMPSTE24, LINC01242, SLC24A2, DENND4C,
TMEM215, MIR3152, STON2, LHFPL7, COL9A2, CRYBB3, MELK, CLTA, SNRPD3, LRRC75B, RIGI, SMAD4, ANXA2P2, TZMP1, TOPORS, PTENP1, CCIN, PRSS3, OR2S2, ACO1, UGT2B11, KIAA1671, RECK, GUCD1, SGSM1,
GRK3, POM121L10P, GGT1, BCRP3, GNE, POM121L1P, GGTLC2, ADAMTSL1, NDUFB6, TOP1P2, PIWIL3, GLIPR2, PRAME, UBAP1, SPAG8, FAM221B, HINT2, HRCT1, SPAAR, OR13J1, TMEM8B, DCAF12, PTCHD1, MSMP, TMEM121B,
RNF38, CIMIP2B, RUSC2, ASMT, AKAP17A, ATP8B5P, SEZ6L, MIF, MIF-AS1, SNORD121A, UBE2R2, LOC648691, GTPBP6, PLCXD1, NPR2, CA9, TPM2, CREB3, TLN1, RGP1, GBA2, KIF24, CECR2, BID, BCL2L13,
IL17RA, VPREB3, ZNF70, C22orf15, ATP6V1E1, CHCHD10, RIMS3, HDHD5, HDHD5-AS1, UPB1, ADA2, CECR3, DMRT2, TESK1, MIR4667, CD72, NRXN3, TAF1L, LINC00102, CD99P1, VCP, STOML2, FANCG, PIGO, ATOSB,
CD99, ZNF280A, ZNF280B, FOXD4L5, SLC2A11, UBAP2, DERL3, ADORA2A, SH3GL2, GAB4, LINC00685, SMARCB1, ADORA2A-AS1, TTC39B, DHX15, LOC389705, PSIP1, SPATA31F2P, MIR3198-1, NUDT2, DMRT3, MMP11, SIT1, NTS, DNAJB5,
PHF24, SPATA31G1, HSFY1P1, UNC13B, CER1, DHRSX, ZBED1, XG, ASMTL-AS1, MIR3690, IL3RA, CSF2RA, SLC25A6, CRLF2, RGL4, NFIB, PPIEL, SNORA55, PABPC4, SUSD2, CCDC171, GGT5, E2F7, LGI2, SEPSECS,
SEPSECS-DT, CCDC149, MIR573, LOC100505912, POM121L9P, PPP2R3B, TYRP1, SNAPC3, CECR7, MYORG, DCN, ARHGEF39, RMRP, CCDC107, DMRT1, PAX5, LINC00583, PPARGC1A, TBC1D19, STIM2, ZNF684, ASMTL, P2RY8, TRIM43B, INSL6,
FREM1, SOD3, SMIM20, TSHR, CES5AP1, ALX1, CSRP2, ZDHHC17, GUSBP11, PI4K2B, GALT, CCDC59, ENHO, DNAI1, CNTFR, FAM219A, SPMIP6, MIR548AJ2, LUM, DMAC1, KERA, PPT1, GBA3, RASSF9, ADGRA3,
CABIN1, ZDHHC8BP, LURAP1L, SLC25A18, CCKAR, CNTLN, RBPJ, ANAPC4, SHOX, FOXD4, SPATA31F1, CCL21, CCL27, IL11RA, CCL19, SEL1L3, MPDZ, IGLL1, KCNV2, IGLL5, TSPAN19, BBS10, OSBPL8, LRRIQ1, DOCK8-AS1,
MIR650, DCTN3, RPP25L, MIR617, SIGMAR1, ARID3C, ZNG1A, CNTFR-AS1, METTL25, PUM3, ZDHHC21, RCL1, MIR101-2, CCER1, LINC00615, PEX26, AK3, VLDLR, VLDLR-AS1, ZNG1E, INSL4, LINC01235, CDC37L1, PLPP6, SPATA6L,
CAP1, SLC34A2, SLC1A1, ZCCHC4, BNC2, EPYC, SLC6A15, CCT8L2, LIN7A, MIR618, MYF6, MYF5, RLN1, TPTEP1, IL33, MICAL3, UHRF2, TTC28

Low copy number (875):
OTUD7A, COMMD6, ARHGAP25, NCK2, COL4A2, COLEC10, MIR211, MTMR10, FAN1, LOC283710, LINC01088, USP40, SCARNA6, SCARNA5, SAG, ATG16L1, MIR4789, ESR2, CREB1, CPO, KLF13, CEP170B, AHNAK2, PLD4, ADSL,
MRTFA, DGKD, ELOVL6, HERC2P10, TENM2, MIR2355, ARHGEF15, SLC25A35, RANGRF, RPL26, RNF222, LOC100128288, KRABD2, TMEM107, VAMP2, BORCS6, MIR4521, MFSD6L, SPDYE4, CCDC42, NDEL1, MYH10, CRIP1, TEDC1, CRIP2,
BTBD6, PACS2, MTA1, GPR132, CDCA4, TEX22, CLBA1, TMEM121, NUDT14, JAG2, CFAP52, SCO1, MAGOH2P, ADPRM, MYH3, SLC47A1, PFAS, AURKB, HES7, MIR4314, ALOX12B, PER1, GUCY2D, ALOXE3, PIK3R5,
PIK3R6, BRF1, PIRT, TMEM238L, BTBD1, TMEM220, MYH1, INPP5D, ALDH3A2, B9D1, MAPK7, MIR1180, MFAP4, RNF112, EPN2-IT1, GLP2R, LINC00324, CTC1, ALOX15B, MYLK2, TPX2, HM13-AS1, ID1, MIR3193, COX4I2,
BCL2L1, LINC00028, MCTS2, HM13, DEFB123, REM1, DEFB124, MYH2, DUSP15, FOXS1, HCK, DEFB119, MYH4, DEFB122, DEFB121, DCT, TNRC6B, CCM2L, MYH8, OXGR1, FSHR, COMMD7, LINC00359, EPN2-AS1, XKR7,
DEFB115, DEFB116, MIR548AA2, MIR548D2, SOX1, DHRS7C, SOX21, GPR180, MAPRE1, MIR17HG, MIR18A, MIR92A1, MIR19B1, MIR20A, MIR19A, MIR17, CNTNAP3, NFS1, ROMO1, RAP2A, GPC6-AS2, TM9SF4, POFUT1, TSPYL3, PLAGL2,
NAXD, ING1, DEFB118, MYH13, RBM39, ANKRD10, PRECSIT, MIR2681, SLC47A2, AKAP10, TEX29, TGDS, PDRG1, TTLL9, TXLNB, RBM41, DNAAF6, PRPS1, RIPPLY1, PSMD10, C20orf173, MBNL2, IPO5, METTL21C, DNAJC3,
MIR548AS, ERCC5, BIVM-ERCC5, TEX30, B3GLCT, TUBGCP3, BPIFA1, BPIFB1, BPIFB2, BPIFA2, BPIFA4P, BPIFB6, BPIFB3, RBM26, RBM26-AS1, LINC00379, NDFIP2-AS1, LINC00410, LOC100288637, ARHGAP11B, PCCA-AS1, MIR4306, C20orf203, MIR548O2, IDI1,
IDI2-AS1, GTPBP4, IDI2, LARP4B, GPC5-AS1, RBM12, CARS2, COL4A2-AS1, MCF2L-AS1, POU4F1, NORAD, MIR4705, SUGT1, HNRNPA1L2, EPN2, SLITRK1, XKRX, NOX1, CSTF2, GPRASP2, BEX5, NXF4, TCEAL6, SLITRK6, LINC00460,
ALG11, UTP14C, MRPS31P5, NEK3, RADX, MIR622, PWWP3B, TBC1D8B, NEK5, COL4A5, TSC22D3, VSIG1, TEX13B, CCDC70, DIP2C-AS1, MIR5699, DHRS12, LRTM3, SPAG4, GDF5, SACK1C, MIR4703, CPNE1, CEP250, ERGIC3,
DLEU7-AS1, MYCBP2-AS1, RNASEH2B-AS1, NAP1L3, METTL21EP, BIVM, POGLUT2, TPP2, MIR448, MIR1912, MIR1911, MIR1264, MIR1298, SNORA35, MIR764, LINC00433, IL13RA2, LUZP4, SLITRK5, MIR4500, SPACA7, ASXL1, KIF3B, TFDP1, ATP11AUN,
MIR3665, STX8, DNMT3B, TMTC4, NDFIP2, LOC149950, F10, F7, LINC00351, PTPN14, LINC00331, ZNF341, SNTA1, PXMP4, CDK5RAP1, LINC00200, OBI1, SCAND1, SRPX2, CHMP4B, LINC00353, ACOD1, FBXL3, BTF3P11, ULK2,
FGF14-AS2, MIR759, CNMD, PCDH8, ZIC5, ZIC2, THSD1, SLC10A2, UGGT2, VPS36, TRMT2B, TMEM35A, ARMCX1, ARMCX4, TAF7L, TIMM8A, GLA, RPL36A, HNRNPH2, RPL36A-HNRNPH2, CENPI, BTK, ARMCX2, ZMAT1, CKAP2,
GPRASP3, LINC00630, ARMCX5-GPRASP2, ARMCX5, TMSB15A, GPRASP1, RAB40AL, MORC4, RNF128, CLDN2, COL4A6, IRS4, KCNE5, NXT2, WDFY2, EIF6, MMP24, CLN5, FKSG29, LIG4, MIR623, RNASEH2B, RCVRN, SPRY2, FAM133A,
CTAGE10P, MYO16-AS1, EFNB2, SPRYD7, DZIP1, MIR3613, UQCC1, MLNR, KCNRG, ARGLU1-DT, TRIM13, MIR16-1, IRS2, MIR4329, CT83, SLC6A14, AGTR2, TRPC5OS, ALG13, MIR4500HG, BPIFA3, ARGLU1, SLAIN1, SUN5, BPIFB4,
RNF113B, PROZ, LAMP1, CUL4A, WDR72, ADPRHL1, TM9SF2, FAM124A, SERPINE3, MIR5693, ACTL10, E2F1, C20orf144, NECAB3, PHF20, SYTL4, TNMD, EIF2S2, AAR2, RALY, MIR4755, ASIP, EPB41L1, AHCY, KCTD12,
FGF14-IT1, CNBD2, TP53INP2, MAP1LC3A, MIR644A, NCOA6, DYNLRB1, PIGU, TSPAN6, ARMCX3, ARMCX6, RAB40A, TCEAL3, TCEAL8, TCEAL4, BEX4, TCEAL1, TCEAL7, BEX2, TCEAL9, BEX3, TCEAL2, TCEAL5, LINC00559, NUP62CL,
ESX1, ATG4A, CAPN6, PROCR, HMGB3P1, ACSS2, EDEM2, UBAC2-AS1, MYH7B, MIR499B, GSS, MIR499A, TRPC4AP, ATP7B, ABHD13, RNU6-69P, EBPL, ARL11, SETDB2, PHF11, DLEU7, LINC00443, SWINGN, GAS6-DT, LINC00552,
MIR15A, CDADC1, LMO7DN, CDC16, UPF3A, UCHL3, LINC00446, MIR1277, SOWAHD, SNORA69, RPL39, UPF3B, NKAP, IL13RA1, RHOXF1, NKAPP1, ZBTB33, TMEM255A, RNF113A, SLC25A5-AS1, AMOT, LONRF3, PGRMC1, ZCCHC12, SLC25A5,
PLS3, SERTM2, ZMYND11, PCDH17, MIR3170, PCID2, DCUN1D2, GRTP1, USP43, OLFM4, SLC15A1, LOC643486, INTS6, CBFA2T2, MIR509-1, MIR506, MIR509-3, MIR508, MIR507, MIR510, MIR514B, MIR509-2, PCDH19, GPR183, GPR18,
ITCH, MORF4L2-AS1, MORF4L2, TMEM31, DRP2, BEX1, NXF5, TNFSF13B, ARHGEF7, DCX, GUCY2F, CRIPTO3, RTL9, SCEL, THOC2, KPNA3, ST13P4, GRK1, ATP4B, GAS6-AS1, GAS6, DLEU2, LINC01281, DLEU1, UBE2A,
NDUFA1, LAMP2, STEEP1, MIR766, ATP1B4, RBMXL3, LOC401134, GLUD2, CT47A6, CT47A5, CT47A4, CT47A7, CT47A10, CT47A2, CT47A12, CT47A1, CT47A9, CT47A8, CT47A11, CT47B1, CT47A3, CUL4B, SPECC1, NOL4L, WDR37,
TRPM1, DIAPH3-AS2, NTN1, HS6ST3, LINC00343, GOLGA8T, MYCBP2, UBAC2, ARL13A, LINC00494, H2BW2, TMSB15B, SLC25A53, LOC286437, ZCCHC18, FAM199X, ACSL4, AMMECR1, TMEM272, SNORD96B, FER1L4, RAB5IF, TGIF2, SLA2, TGIF2-RAB5IF,
MYL9, SH2D1A, TMEM255B, CHAMP1, NKRF, SEPTIN6, AKAP14, TRPC5, RASA3, MCTS1, C1GALT1C1, PCDH20, GGACT, MIR3169, CYSLTR2, DSN1, DIS3, MIR514A2, MIR514A3, ALDH3A1, BORA, PLP1, NRK, PRR32, FNDC3A,
PCCA, WDR44, KLHL13, LHFPL1, DOCK11, KIAA1210, RNU6-64P, MIR1297, SLC9D1, STK24, SGSM3, DIAPH3-AS1, RAB20, NDRG3, MZT1, PIBF1, KLF5, KCNK15, CCN5, MIR3646, TTPAL, WASHC2A, ITGBL1, GLRA4, RAB9B,
NXF3, LINC00462, SERPINA7, CHRDL1, MID2, NCOA3, LOC100131496, LINC00347, LINC01260, LINC00381, XIAP, PCDH9-AS3, CTAGE11P, PKIG, SERINC3, DCAF12L1, RCBTB1, DLGAP4, LOC100129520, SLC25A43, OR7E156P, DOCK9, LINC02249, CSMD3, MIR5007,
R3HDML, ADARB2, ATXN8OS, LINC00550, FAM133DP, EDNRB, OSER1-DT, MIR3616, TEX13A, MIR3978, FITM2, GDAP1L1, ZMYND8, LINC00348, TBC1D4, OSER1, IQSEC1, RIMS4, MTCL2, TP53RK, SLC2A10, PCDH9-AS2, CAB39L, TTI1, KLF7,
SLC35H1, ELMO2, SLC12A5, ZNF663P, MKRN7P, ZNF334, OCSTAMP, CDH22, CD40, NCOA5, LOC100287792, TLDC2, DACH1, TDRD3, FAM95A, MIR514A1, SAMHD1, HNF4A, SULF2, TMEM164, ADIG, ADA, DCAF12L2, SNORA71E, SNORA71C,
SNHG11, SNORA71D, SNHG17, SNORA60, SNORA71B, SNORA71A, RALGAPB, RPRD1B, BPI, TGM2, JPH2, HTR2C, MROH8, WFDC12, KCNS1, WFDC5, STK4, YWHAB, PI3, SEMG2, VSTM2L, LINC00489, WFDC11, WFDC10A, WFDC9,
EPPIN-WFDC6, SPINT3, EPPIN, WFDC6, WFDC13, WFDC10B, SLPI, RBPJL, TP53TG5, SDC4, SYS1, UBE2C, TNNC2, ATP11A, ANKRD20A8P, XRCC6P5, KIAA1755, ELK2AP, GUCY1B2, TEKT4, LOC442028, SLC13A3, PAK3, LINC00558, CTSA,
PLTP, PCIF1, L3MBTL1, SNX21, MMP9, SRSF6, MYBL2, LRCH2, RPN2, GHRH, MANBAL, STK4-DT, PABPC1L, BLCAP, NNAT, SEMG1, CTNNBL1, WFDC2, PIGT, MATN4, MAL, SACK1D, PPP1R16B, LMO7, MIR548AN,
KCNIP3, PROM2, ACTR5, SLC32A1, PRR20A, PRR20E, PRR20C, PRR20B, PRR20D, ZSWIM1, NEURL2, SPATA25, WFDC3, DNTTIP1, ZSWIM3, ACOT8, ZNF335, IFT52, GTSF1L, TOX2, SRC, TOMM34, DHX35, LINC00333, ZNF2,
ZNF514, MRPS5, LBP, DBNDD2, LOC339568, RCBTB2, KLHL1, RBL1, LPIN3, EMILIN3, FAHD2A, ARHGAP40, DYNC2H1, SYS1-DBNDD2, MAFB, CLDN10-AS1, TRIM43, PLCG1, RNU6-53P, STARD7-AS1, TMEM127, CIAO1, STARD7, SNRNP200, DUSP2,
ASTL, ITPRIPL1, GPAT2, ADRA2B, FAHD2CP, GAS7, NEURL3, ARID5A, CLDN10, ZHX3, TOP1, STAG2, RTL4, NCAPH, DAOA, MIR3127, CNNM4, ANKRD39, ANKRD23, CNNM3, LMAN2L, FER1L5, KANSL3, DIP2C, CLYBL,
FGF14, NALCN-AS1, SGK2, SPINT4, DAOA-AS1, MGAT4C, LPAR6, SEMA4C, FAM178B, GGT7, COL4A1, WFDC8, DIAPH3, MYO16, SNRPG, SNRNP27, NFU1, LOC100133920, PCBP1-AS1, PCBP1, LINC01816, C2orf42, RNU6-71P, NALCN, TIMCC

Set: NCIH889
Human small cell lung cancer cell line, established from a 69 years old caucasian female, derived from the lymph node, stage E carcinoma. (BRENDA Tissue and Enzyme Source Ontology, BTO_0005667)
